myeloid dendritic cell activation (GO:0001773)
Rattus norvegicus, miEAA, GO Annotations indirect mature

microRNAs (1):
rno-miR-141-3p
